Phenotype: normal rate of actin cortical patch localization
Species: Schizosaccharomyces pombe
Database: PomBase single-locus phenotype annotations
Description: A cellular process phenotype observed in the vegetative growth phase of the life cycle in which the rate, or speed, of actin cortical patch localization is normal (i.e. indistinguishable from wild type).
Identifier: FYPO:0006178
Synonyms: normal rate of actin cortical patch localisation; normal rate of actin cortical patch localization during vegetative growth; normal rate of actin patch localization
Parent terms: is a normal actin cytoskeleton organization

Genes whose perturbation gives this phenotype (1):
- cdc8 (tropomyosin): cdc8-382 (unknown, Not assayed or wild type, microscopy) PMID:11231572
